Gene list: DDX11
Species: Homo sapiens
Database: Harmonizome dataset MSigDB Cancer Gene Co-expression Modules
Description: DEAD/H (Asp-Glu-Ala-Asp/His) box helicase 11. DEAD box proteins, characterized by the conserved motif Asp-Glu-Ala-Asp (DEAD), are putative RNA helicases. They are implicated in a number of cellular processes involving alteration of RNA secondary structure such as translation initiation, nuclear and mitochondrial splicing, and ribosome and spliceosome assembly. Based on their distribution patterns, some members of this family are believed to be involved in embryogenesis, spermatogenesis, and cellular growth and division. This gene encodes a DEAD box protein, which is an enzyme that possesses both ATPase and DNA helicase activities. This gene is a homolog of the yeast CHL1 gene, and may function to maintain chromosome transmission fidelity and genome stability. Alternative splicing results in multiple transcript variants encoding distinct isoforms. [provided by RefSeq, Jul 2008] (NCBI Entrez Gene Database, 1663)
Link: http://www.broadinstitute.org/gsea/msigdb/cards/MORF_DDX11
Set type: co-expressed gene
Association: gene-gene associations by co-expression of genes across collections of microarray samples
Measurement: gene expression by microarray or RNA-seq

Genes (197):
IKBKG, THRAP3, EXTL3, SLC30A1, STAT5B, ADD2, ZNF500, TCOF1, SLC25A11, FDXR, ECE2, DPT, MT4, BCL2, TNP1, DDB1, RRP9, CSNK2A1, WWOX, GCAT, KRT85, EML3, PHB1, TNFRSF25, WDR5,
HMG20B, CDK13, CRCP, MTX1, IRF2, WNT10B, AP2A1, DBNL, BPHL, SLC30A3, F7, MYL2, DHX37, SFSWAP, RASSF1, BAHD1, ZKSCAN3, CLPX, FANCG, SEMA4F, COQ10A, RBBP8, MGAT1, IGHMBP2, ENTREP1,
MSX1, PRKCSH, COMMD2, PMF1, EIF5B, TRA2A, TEX261, CARD10, MC2R, AQP5, GPR35, MCRS1, MEF2D, ENTREP3, GRK4, NFRKB, BTD, PKMYT1, CHD3, RPA2, SLC22A24, DOK1, SSTR5, SPTB, GIGYF1,
CAMK2B, NCKIPSD, SLC6A9, SLC24A1, GHITM, AGPAT1, HAUS5, NELFB, IGSF9B, TPR, TTI1, COL11A2, MPP2, SMG5, NUDT3, HSF4, GLYCTK, CASP2, IFT140, AP3B1, ALDOC, SETD1B, SEC24A, USP6, CRHR2,
VPS53, S100PBP, ZNF592, TUT1, SIK3, LSM12, PIGB, CNP, GTF2H3, DENND4A, CNPPD1, USP19, GFM2, AMFR, TM4SF5, CSTF3, DNAJC4, SLC12A4, ANKRD12, MYO9B, HMGXB3, PCBP3, KAT8, PTPN9, DGCR11,
PVT1, PML, KHNYN, RABGGTA, MKS1, KPNA6, RTBDN, TEX28, HTR7, IMPA1, TADA2B, RANBP2, GGT7, LTK, ITIH1, TCF7, KRT2, TMEM94, SLC5A2, MR1, ACAD11, B4GALT3, SPPL2B, PRPH, PITPNM1,
SLC2A1, PPIL2, RBM8A, HSPB2, PFDN1, PRKD2, KIFC3, CNTN2, IRF2BP1, CIZ1, PAX8, CLP1, FKBP15, HTR4, ADAM15, RPS6KB2, SCAMP2, KYAT1, KLHL18, SPEF1, NFYB, TSPO2, DDX11, URGCP, CD8B,
GRIK5, LSM1, SH2B1, PRSS16, COPS7A, PLIN3, CRYBA4, WDR62, CALCOCO1, NDST1, RMND5B, ARSL, CPSF4, ADAMTSL2, TBCD, PCGF1, SIN3A, GALNT2, AGER, HNRNPL, TLN2, CDK5R1
